Organism: Homo sapiens
Source: Comparative Toxicogenomics Database

Marker or mechanism genes (9):
- CEL (carboxyl ester lipase): PMID 25774637
- CELP (carboxyl ester lipase pseudogene): PMID 25774637
- CFTR (CF transmembrane conductance regulator): PMID 18206817
- CPA1 (carboxypeptidase A1): PMID 23955596
- CTRC (chymotrypsin C): PMID 18059268
- PRSS1 (serine protease 1): PMID 18206817
- PRSS2 (serine protease 2): PMID 16699518, 18206817
- PTHLH (parathyroid hormone like hormone): PMID 25035110
- SPINK1 (serine peptidase inhibitor Kazal type 1): PMID 18206817

Disease: Pancreatitis, Chronic
Identifier: MESH:D050500
